# SUDHL5

Organism: Homo sapiens
Source: Harmonizome dataset DepMap CRISPR Gene Dependency
Set type: cell line
Association: gene-cell line associations by sensitivity of cell line to gene knockdown
Measurement: relative cell proliferation

Genes (1075):
DDIAS, MEIG1, SWAP70, FXYD6, HRCT1, PDE11A, CST11, CMTM6, GOLPH3L, CLOCK, THAP9, PLSCR3, GLYATL2, XKR9, FAM216B, RD3L, CD79A, SPMIP7, FOCAD, BEX5, AIFM2, M6PR, KCNQ5, ABRACL, KPNA3,
AMTN, GPCPD1, AAGAB, FANCB, MAPT, HACD3, FIRRM, BLNK, GNG7, EXOC6, ENTPD7, GSS, TMEM68, CD27, PAPSS2, ARHGAP19, GPAT4, ZNF362, CLTA, FXYD7, LRIF1, ADIPOR2, IFNAR2, EIF4E3, PRM1,
RTCA, SKAP2, PPEF2, GCLM, CHM, SYK, GALNT5, TMEM17, LCAT, NETO2, ATF6, CD22, NDRG3, SOX13, CHST11, ME2, EPS15L1, PLAC1, LDLRAP1, MMAA, WIPF1, CYB561A3, AZGP1, SLC29A1, CCDC32,
HSDL2, MBD5, ARSK, ZNF594, HNRNPDL, TSPAN16, LGALS3, CCNG2, TGM5, CD79B, OSBPL10, MPEG1, PCDHA4, RELB, MROH9, COMMD10, FIGNL1, ITIH4, LIPJ, PEX16, RNASEH2B, N4BP2, SCLY, ACCS, GJB5,
B3GALT4, TAS2R8, ZSCAN22, LDHAL6A, ANKH, FAM111A, ERRFI1, ZIK1, PRRT2, SRPK1, ZNF772, PATE1, EVI2A, FAM181A, SLC38A1, DRAXIN, ITSN2, CD19, IL27, SLC7A11, RBM7, ZNF790, CD81, PTGDR2, BLOC1S6,
MMD, CDIP1, FIBP, COL9A1, TMEM81, NRCAM, ANKRD22, GCLC, KCNAB1, ASB17, BTK, SPATS2, GDI2, TGIF2, IKZF3, TTBK1, OCIAD2, PI3, TTC21A, SYNJ1, CNR2, HBB, MINDY1, PICALM, MSH4,
TCTN1, TMEM182, RNF182, CACNG1, ARL14EPL, SKIC3, FANCC, SLF1, CHD1L, SEBOX, IQCB1, GOT1, RAB14, BPIFA2, CNOT4, C1orf87, AADAC, RO60, ZKSCAN7, MEF2B, ANKRD13B, METTL4, DEFB121, GGA2, DIS3L,
GAPVD1, CMTR2, CCR9, SLC25A40, AGFG2, BCL6, TMEM248, SYCP1, MYOZ2, SCML4, HNRNPH3, GCNT1, PARP15, NPFFR2, FOXO1, SLC49A4, LIPT2, TAS2R42, CTBP1, NYNRIN, SCAMP2, LYPLA2, FCGR2B, DGCR2, RHO,
AKT2, REXO1, HMGN4, PTTG2, ARAP2, TNFSF8, CYP7A1, TCF3, FLVCR2, CHODL, PVALB, NUCB2, TMC7, CNGA1, RAPGEF3, AKNAD1, HLA-DMA, SLC30A6, APOD, ARNT, CSF3, MYOT, AP2A1, SMIM15, USP12,
TOMM7, C1S, PLEKHO1, TBC1D17, ERCC1, PPOX, KRTAP19-6, CKAP4, GEN1, SSX3, CLSTN3, IKBKB, R3HDM1, SUCLG1, POU2AF1, DNAJB14, ATL3, EPX, THRA, ADIPOR1, DMTF1, SLC50A1, APOA1, HDAC1, TSLIG3A,
PAX5, ZNF281, CRIPT, MCFD2, ANXA3, CCAR2, LPCAT3, SLC10A7, SYCP3, GRB10, BDKRB2, ADH1A, MEF2A, ASPRV1, RNASE4, EBF1, ZNF461, CHUK, ASCL3, UGDH, LDB3, DYNC2LI1, CALCOCO1, S100A12, RUFY3,
BRMS1L, CFAP300, CLEC2B, ADAMTSL4, P4HA1, PUS7L, ZNF334, FAM76A, SLC48A1, BLTP1, HDAC7, SGCB, NEK8, ZNF556, CFHR3, OAZ1, LRP8, PLK5, WIPI1, SOFU1, IFI6, SFXN3, DAP, FABP2, TBC1D31,
AVEN, PRDX6, SH3GL1, S100PBP, STARD9, PPT1, PNMA5, SERPINB13, DDX50, TPK1, RHOT1, MRPL30, RMC1, CLDN6, EGFL8, RPL22L1, LOXHD1, CADM3, RAB34, CTSS, ST3GAL2, SKIC2, PODN, RIDA, KCNAB3,
PSG3, SPRYD7, ENOPH1, RAD50, SERTAD3, ZFP69B, COMMD5, CCDC158, STX12, TM6SF2, UBE2K, PRKCSH, ZNF341, TCP11L2, LRRIQ1, UROS, MAOB, DNASE2, ATF6B, CLPSL2, DNAJC2, IL5, GUCA2B, IQCC, HACL1,
PROSER1, TMOD4, TBX21, PLA2G4C, UBXN11, SAXO4, LMOD1, ZNF629, MCAT, EFHC2, CBX5, FANCA, IL37, HORMAD1, CTSK, EYS, METTL5, FRG1, AGPAT1, WASHC5, UBR7, HTR1D, PRM2, EXOC3L1, BIN3,
AQP6, DDX43, AMBN, MRPL52, PCYT2, UCMA, PALMD, PTPN6, NCMAP, HELQ, EFS, APOA5, MSANTD4, LAG3, GPR39, MOB1B, FANCL, FLG2, G3BP2, TTC31, SPINK1, GLS, OAZ2, OOSP2, MEDAG,
ZG16, HTRA2, CPLANE1, TXNDC9, ZWILCH, EZH2, CTH, TEX55, BOLA1, ZNF501, DAZAP1, SYNPO2, RNF180, MEX3D, RPS27L, COMMD3, XPO6, UBE2T, RLN2, IP6K2, ZNF430, MNDA, FGF11, EML3, LAYN,
KIDINS220, AADACL3, BPIFA1, VPS50, PDX1, IFIT1, VANGL1, ACSM2A, SNX16, GNRHR, DEFB115, H4C4, SLC52A2, MECR, PIK3R1, TNFSF12, GPSM3, KGD4, MPHOSPH6, CCDC102B, MS4A6A, GANAB, RAB35, APEX2, ATG3,
WASHC4, PCLO, GNAI1, PCDH15, HTT, FANCE, MORF4L2, DCAF6, C6orf163, PDCD1LG2, CCDC22, RNF121, SEC23B, SCN3A, SCGB3A1, MAEL, SUCLA2, IL12A, IHH, ANKRD13C, KRTAP9-1, TNF, UBE2J2, GARIN1B, HBS1L,
SELENON, BORCS8, COX7B2, MS4A15, FEZ1, PAIP2, ZNF845, DMRTC2, ZNF792, N4BP2L2, NONO, LIPT1, FSBP, SPRING1, IL21R, SPHK1, MCM9, ORMDL3, H2AP, SLC25A1, SV2A, PP2D1, PAQR7, HNRNPD, ERCC4,
USP6NL, SECISBP2, FANCD2, CELF1, BRIP1, BSPH1, CHST10, CLCN3, SMPDL3B, MAP2K4, COX7A1, SUPT20H, HSPBAP1, PRR27, VLDLR, UBE3B, FCRL4, LTF, RCE1, FOXB2, FGF7, CRYGA, ATP2B1, POU2F2, AHSA1,
COXFA4L3, SREBF2, STOM, SLC46A2, FAM153A, ELAVL3, LPO, TMX1, MRPS33, FLOT2, ATF7, RNASE7, CNEP1R1, C12orf57, NECAP1, HLA-DPA1, KMT2E, KRTAP6-2, FNBP1L, DNAJB2, IMMP1L, TDP1, IRF9, DEPDC1B, CAMK4,
XAGE3, SLC16A1, PUM3, CDO1, AGFG1, PHF23, C6orf62, CPVL, CYP2C8, CCDC28B, GUCY2C, ADRA2C, PBX2, TMEM147, GTPBP3, SRSF5, SCGB2A2, HPCA, TK1, LIN28A, TTC7A, DNAJB7, LRRC75B, TMEM97, TMEM252,
UGT2B4, ECM1, TMCO2, MUC1, CIP2A, SPCS1, SELENOT, ZNF837, TTC9B, ANKRD2, NCDN, MFSD2A, MDM4, HCCS, WAS, TFB1M, SAT2, RGS7BP, MBNL1, STK11, SETDB2, AGTR2, RNF38, SCN1B, DCPS,
RFWD3, ANKRD1, CPOX, GNA14, CYP3A43, VTA1, TAS2R43, SPINT4, C1RL, PHKG2, ANO6, AKIP1, TRPM1, PPP3R1, CCDC68, MPO, FANCI, MORN4, UBE3D, NRL, MANSC4, AUP1, PRCD, SPATA9, IFNA5,
SGTB, FXYD4, HENMT1, KIF26A, FDX1, EYA3, SEC24C, SLC25A14, SLC4A8, GNPNAT1, MTG1, GNPTAB, MLH1, SMIM13, MYL11, NIPAL4, MRPS18C, KIFC3, IFT52, XPR1, LCP1, SST, SLX4, PIK3CD, PFDN4,
NCOR1, EFCAB13, MTCH1, COCH, NTMT2, GRP, WDR76, SLC6A4, SLC24A5, TMEM256, NUDT14, MAZ, AK2, PACS1, CIART, EMC2, STK38, SULF2, PITPNB, IFT88, NFKB2, PEX19, ACSL4, ABLIM3, NCLN,
FBXW9, MUS81, MRPL11, CNRIP1, PPCS, MUL1, TRMT1, SYPL1, EFNA4, DPF3, LCORL, ARHGEF3, TOMM70, SRM, MS4A10, SLC35A4, OTOR, FBXO40, NQO1, TAGLN2, CTNNA3, KHDC4, ARF6, CCDC121, RHOH,
HSD17B3, OXSM, FLCN, AGXT, ACRBP, SLC29A2, MGAT5B, ELOA, C1orf56, NXNL1, GOSR1, HINT2, COMMD8, PIN4, RAP1GDS1, ZKSCAN1, NARS2, DHX35, PIPOX, YBX2, DYDC2, TAS2R19, NGRN, UBE2G2, STAU1,
MTCH2, CD180, SLC25A42, OTOA, FH, ALG9, GFM2, NACAD, TMIGD3, DOLPP1, GFAP, SETD1B, HAX1, HSD3B7, DAXX, FBXO7, TMEM117, C12orf71, TRIM61, CCND3, G6PD, PPP1R21, S1PR3, PHLDA1, TMEM234,
AGO3, MIIP, CDC20B, ZCWPW1, ENSA, SLC25A51, PXK, PRG2, ZNF367, ZNF229, WDR5B, GATB, REV1, CHCHD3, SPACA9, CALN1, CS, EED, SPINK9, TAX1BP3, CIRSR, CEP44, LIG1, TGDS, STK17B,
GNGT2, RHBDD1, DLK1, ADIRF, CAPNS1, ELF2, RCAN3, ZNF684, ZNF354C, ARL9, ATOSB, SLC20A1, ZBED8L, TRIM26, CWF19L1, IL3, LEO1, SAV1, MPDU1, AHSG, C1orf54, FLVCR1, C16orf89, GCSH, WDR4,
KRTAP8-1, RBM18, SLC7A1, ELOVL1, RNASEH2A, TAPBP, UGP2, PPP2R2A, MEP1B, NFU1, MGAT1, APOL6, UFSP2, FPR3, AKAP1, PHF1, METTL18, LYN, C1orf185, GPAT3, RASSF8, ZBTB7A, FREY1, NUFIP2, ORC2,
KRIT1, EIF3K, CCDC77, MTF1, AIMP1, ADH7, MYOC, ABCA8, CFAP206, GDPD2, APC, SEC31A, MAP3K3, ADAT2, MUC7, GATC, MTA3, SSX5, CNN1, SMARCD1, ITGA9, CBFB, MPC2, GLUD2, TMEM61,
SERINC4, APOA2, CUTC, FAM204A, BRWD1, TSFM, KDR, CCDC138, FAM209A, TNFSF13, LIPI, GCA, MAMDC2, SLC17A5, RCOR1, POLG2, RBM5, CLEC1A, F5, PRUNE1, PTPN22, MPPE1, ANGPTL7, DSCC1, IREB2,
PTPRG, SLC1A4, PLEKHJ1, HNRNPA2B1, CCL13, CDIN1, AGR3, MINAR2, TOMM6, EDN2, IGFLR1, MRPS17, MIX23, STX8, ABCC1, CHKA, FUT3, TRIP11, PIP5KL1, PCDHA10, TMEM150C, APOM, CD68, DDX28, KISS1,
MS4A3, PGM3, DOLK, TRMT6, PDE6D, IFT27, OSCP1, LMAN2L, KDM7A, IL25, NMNAT1, TEDC1, BORCS7, DLD, SFT2D1, LRPAP1, YTHDF2, UAP1, AWAT2, RNASEH2C, GPRIN1, PTN, EMB, DEFB113, SLC41A2,
TDRKH, ACMSD, PJVK, KLB, DCBLD1, PMVK, RIIAD1, KHDRBS1, KDSR, FAM161A, PBX4, STAM2, CAPZA2, WBP4, SAFB, GNB5, IRAK4, TRMT61A, ZFP69, LRFN3, SCD5, USP33, SMCO3, RNF212B, IZUMO2,
SLC17A1, IFT20, P2RY10, FKBP14, TAF13, TUFM, DNAAF8, CCDC17, FAAP100, PYGO2, CCNT2, GARNL3, LGALSL, RBPMS, ZNF436, CST7, CDS2, ARF3, CALR3, SMLR1, DUSP12, SLC19A1, NMI, ALDH7A1, FAM219B,
NIT1, TRUB2, TADA1, ARMH1, CYB5B, SLAMF1, SCPEP1, MATR3, PLXNA3, WTIP, NAPSA, SELENOW, SDHA, CYP2C9, PLCG2, ZSCAN20, FAM220A, POLR1D, PDS5A, GRHPR, TTC33, HMOX2, FLII, ORAI3, TUBD1,
ARMCX4, FIS1, ANP32B, PMM2, C11orf42, HEMK2, TSPAN18, TMEM39B, CTRL, PPP2R3A, MTA1, GP1BB, RHBDL2, YJEFN3, SFTPB, PSMB8, SLC25A26, SUPT7L, CEP126, ARID1A, ANKRD40, SAT1, MYLK2, COQ10A, IL1RN,
GABRB3, KRTAP20-2, COMMD1, MMGT1, SMOX, PIANP, EDEM2, IKBKG, DHODH, NECAB1, OVOL1, PIK3C2A, LY9, TADA3, MPP7, AMBRA1, FBXO39, PHKG1, MRPL47, PTPN13, SLC11A2, DBX2, CUTA, EFNB3, FAM177A1,
METTL23, TNFRSF8, CHMP4A, MRPL48, MTERF4, OCIAD1, EIF3L, ARMCX1, GRM2, GRSF1, CNIH2, LAGE3, TFCP2L1, PRR22, FAM120AOS, CMTM5, CEP95, PARP8, UQCC3, GXYLT2, LYPD1, MTHFD1, STXBP3, TEDC2, RALGAPA2

Link: https://depmap.org/portal/cell_line/ACH-000660
